# EPROSARTAN MESYLATE

Organism: Homo sapiens
Source: DSigDB
Evidence: approved drug, PubChem bioassay activity

Targets (1):
- AGTR1 (angiotensin II receptor type 1)
